Organism: Homo sapiens
Source: Enrichr library Rare Diseases AutoRIF ARCHS4 Predictions
Set type: genes associated with a disease
Resource: https://amp.pharm.mssm.edu/geneshot/

Genes (200):
TUBB, POLD1, PTPN11, PPP5C, EIF4H, SEPTIN2, SPAG5, TRIM28, DYNC1H1, HDGF, DIDO1, VCP, E2F1, PRRC2A, CAPRIN1, ERF, STRN4, NSD2, MAZ, LMNB2, USP5, ARHGAP35, KDM1A, TAOK2, CBX2,
ZC3H7B, SENP3, CCNF, PLK1, HNRNPUL1, FBXL19, BAG6, KIF2C, NCAPD2, TAF15, CCNA2, SPTBN1, PANK3, PRC1, HIRA, POM121, UBA1, HCFC1, PRRC2B, SFPQ, CCAR2, G3BP1, DHX37, PTBP1, MCM2,
SELENON, MCM5, ANAPC1, ZBTB12, PLCG1, INTS1, NELFB, SF3B3, VARS1, SNRNP200, GANAB, FSCN1, H2AX, HUWE1, EIF3B, ABL1, DAG1, KHSRP, FUBP3, SREBF2, ANKRD52, RCOR2, PLCB3, NCAPG2, GTF2I,
ASPM, HTT, FAM168B, MTA2, UBR4, SCRIB, CHERP, CHD4, EPHB4, HNRNPU, U2AF2, SERBP1, AHCY, HNRNPK, SMARCC1, XPO1, EEF2, PRKDC, PRPF19, TPX2, CTNND1, MYBBP1A, UBTF, MCM3, EHMT2,
LARP1, PHRF1, UPF1, CTB-50L17.10, SRRT, SSRP1, DDB1, SMPD4, NACC1, RBM12, GTF3C1, CPSF7, NDST1, SMG5, SPINDOC, TCF3, TMPO, HNRNPL, KIF20A, PSMD3, EIF3C, DHX9, MLEC, THOP1, MTA1,
SRSF1, POLR2A, HNRNPAB, IQGAP3, LRPPRC, LMNB1, LRIG1, ARHGAP11A, SEC61A1, CTNNA1, ILF3, NONO, SMARCD1, EPB41L2, TOP2A, ATXN2L, HASPIN, NUP205, KDM3B, DDX42, FADS2, HNRNPA2B1, INCENP, IPO5, ZNF664,
TICRR, PFAS, PRPF8, ACLY, HDLBP, KIF11, MYBL2, PTPRS, WDR5, ICMT, PARP1, FOXM1, MTOR, CNOT1, CAD, GTF2IP4, CARM1, SEPTIN9, YBX1, FUS, KIF4A, CDC42BPB, MCM7, KPNB1, DBN1,
ACIN1, HNRNPA0, SMC4, NUP153, TRAF7, GATAD2A, LRRC59, RAD23B, RCC2, ESPL1, GCN1, HNRNPA3, KDM5C, PIP5K1A, IPO7, CIT, BLTP2, MCM4, EIF4G1, TRRAP, NOP9, CKAP5, TBCD, RAVER1, KIFC1

Set: Supratentorial primitive neuroectodermal tumor
